# epithelial cell morphogenesis (GO:0003382)

Organism: Danio rerio
Source: FishEnrichr library GO Biological Process GeneRIF Predicted zscore
Set type: genes predicted for the term from their co-expression with genes already linked to it

Genes (95):
fermt2, pdgfra, snai1b, cad, meis3, igf2bp1, smo, dld, sox9b, prdm5, foxc1a, fzd7a, foxd3, spry4, pcna, epha4a, adgrg6, gli2a, sae1, boc, yap1, sox2, ephb4b, hes1, utp25,
vangl2, lama1, pax3a, mmp15b, nog1, gli2b, zbtb16a, sox9a, alcamb, cemip2, fgfr1a, prpf8, klf6a, gpc4, frem1b, hey1, dlx2a, arf1, id1, cdk1, pcdh18b, plod1a, gar1, tp53, wnt5b,
wls, six3a, kdm6ba, cdon, ajuba, sec31a, hdac1, crabp2a, ewsr1a, pes1, prdm1a, efnb2b, snai1a, hmcn2, greb1, hapln1a, pard6gb, ybx1, dlx3b, cers2b, carm1, paics, cdh2, selenoh, vap,
akt2, elavl1a, tfap2a, fbn3, and2, cdkn1ca, fgf3, cdx4, fbl, etv4, zeb1b, crabp2b, qkia, lamb1a, sfrp1a, smarca4a, selenon, hoxd4a, itga8, gbx2
